Compounds and their targets, Probes & Drugs
Organism: Homo sapiens

PD228268: MAPT (biochemical pActivity 4.82); FTL (biochemical pActivity 6.0)
PD229785: MAPT (biochemical pActivity 4.82); GAA (biochemical pActivity 4.95)
PD233170: MAPT (biochemical pActivity 4.82); LMNA (biochemical pActivity 8.49)
PD217934: MAPT (biochemical pActivity 4.82); NPY5R (biochemical pActivity 7.29)
PD226540: MAPT (biochemical pActivity 4.82); POLB (biochemical pActivity 4.05)
PD231384: MAPT (biochemical pActivity 4.82); TP53 (biochemical pActivity 4.7)
PD231940: MAPT (biochemical pActivity 4.82); TP53 (biochemical pActivity 6.55)
WAY-627721: MAPT (biochemical pActivity 4.85)
PD148540: MAPT (biochemical pActivity 4.85)
PD226052: MAPT (biochemical pActivity 4.85)
PD227030: MAPT (biochemical pActivity 4.85)
PD227526: MAPT (biochemical pActivity 4.85)
PD228721: MAPT (biochemical pActivity 4.85)
PD228730: MAPT (biochemical pActivity 4.85)
PD228758: MAPT (biochemical pActivity 4.85)
PD228820: MAPT (biochemical pActivity 4.85)
PD228895: MAPT (biochemical pActivity 4.85)
PD229183: MAPT (biochemical pActivity 4.85)
PD230060: MAPT (biochemical pActivity 4.85)
PD230219: MAPT (biochemical pActivity 4.85)
PD230997: MAPT (biochemical pActivity 4.85)
PD231803: MAPT (biochemical pActivity 4.85)
PD232244: MAPT (biochemical pActivity 4.85)
PD233386: MAPT (biochemical pActivity 4.85)
PD233954: MAPT (biochemical pActivity 4.85)
PD148350: MAPT (biochemical pActivity 4.85); ALDH1A1 (biochemical pActivity 4.65)
WAY-625350: MAPT (biochemical pActivity 4.85); FTL (biochemical pActivity 4.8); ALDH1A1 (biochemical pActivity 5.0)
PD229348: MAPT (biochemical pActivity 4.85); FTL (biochemical pActivity 5.0); LMNA (biochemical pActivity 4.6)
WAY-298477: MAPT (biochemical pActivity 4.85); GAA (biochemical pActivity 4.5)
PD230772: MAPT (biochemical pActivity 4.85); GAA (biochemical pActivity 4.7)
CPD1: MAPT (biochemical pActivity 4.85); KMT2A (biochemical pActivity 4.55); MEN1 (biochemical pActivity 4.55)
PD229349: MAPT (biochemical pActivity 4.85); LMNA (biochemical pActivity 4.45)
PD232434: MAPT (biochemical pActivity 4.85); LMNA (biochemical pActivity 4.95)
PD232121: MAPT (biochemical pActivity 4.85); LMNA (biochemical pActivity 8.15)
PD231741: MAPT (biochemical pActivity 4.85); NPSR1 (biochemical pActivity 4.8); LMNA (biochemical pActivity 4.9)
PD218189: MAPT (biochemical pActivity 4.85); NPY5R (biochemical pActivity 6.14)
PD230304: MAPT (biochemical pActivity 4.85); POLB (biochemical pActivity 4.65); TP53 (biochemical pActivity 7.0)
PD234008: MAPT (biochemical pActivity 4.85); POLB (biochemical pActivity 6.95)
WAY-625328: MAPT (biochemical pActivity 4.85); RORC (biochemical pActivity 4.78); ALDH1A1 (biochemical pActivity 4.5)
PD233305: MAPT (biochemical pActivity 4.85); RXFP1 (biochemical pActivity 5.0); TP53 (biochemical pActivity 4.8)
